mRNA binding
Drosophila melanogaster, Gene Ontology annotations

Binding to messenger RNA (mRNA), an intermediate molecule between DNA and protein. mRNA includes UTR and coding sequences, but does not contain introns.

Identifier: GO:0003729
Parent terms: is a RNA binding
Child terms with annotated genes: mRNA 3'-UTR binding (136); iron-responsive element binding (1); triplet codon-amino acid adaptor activity (312); selenocysteine insertion sequence binding (1); mRNA 5'-UTR binding (8); mRNA cap binding (2); sequence-specific mRNA binding (99)
Aspect: molecular function
Further genes annotated only to more specific terms: 441
Evidence codes: EXP inferred from experiment; IBA biological aspect of ancestor; IDA direct assay; IEA electronic annotation; ISM sequence model; ISS sequence or structural similarity; NAS non-traceable author statement; TAS traceable author statement

Genes annotated directly (129):
- Su(var)205 (Suppressor of variegation 205): enables, NAS PMID:12771122
- Top2 (Topoisomerase 2): enables, IDA PMID:10751154
- snRNA:U7 (small nuclear RNA U7): enables, IDA PMID:12872004
- swm (second mitotic wave missing): enables, IDA PMID:21203496
- CG10466 (uncharacterized protein): enables, ISS PMID:10908586
- mbf1 (multiprotein bridging factor 1): enables, IDA PMID:29523653
- fne (found in neurons): enables, ISS PMID:10908586
- CG7879 (uncharacterized protein): enables, ISS PMID:10908586
- Capr (Caprin): enables, IDA (has input CycB; part of negative regulation of translation; has input Z600; part of positive regulation of translation) PMID:21068064
- CG34354 (uncharacterized protein): enables, ISS; ISS PMID:10908586
- CG4896 (uncharacterized protein): enables, ISS PMID:10908586
- glo (glorund): enables, ISS PMID:10908586
- CG10948 (uncharacterized protein): enables, ISS PMID:10908586
- heph (hephaestus): enables, IBA; ISS PMID:10908586
- Ythdc1 (YTH domain containing 1): enables, IDA PMID:27919081; IBA
- CG3294 (uncharacterized protein): enables, ISS PMID:10908586
- BicC (Bicaudal C): enables, NAS PMID:10449356; IDA PMID:18434412
- SLIRP1 (SRA stem-loop interacting RNA binding protein 1): enables, ISS; IBA
- ssx (sister-of-Sex-lethal): enables, IDA (has input Sxl) PMID:30590805; ISS PMID:10908586
- bsf (bicoid stability factor): enables, ISS
- cocoon (cocoon): enables, ISS PMID:10908586
- snRNP-U1-70K (small ribonucleoprotein particle U1 subunit 70K): enables, IDA PMID:11545738; IBA; ISS PMID:10908586
- cpo (couch potato): enables, IBA; ISS PMID:10908586; ISS PMID:1427076
- CG14641 (uncharacterized protein): enables, ISS PMID:10908586
- stau (staufen): enables, IDA PMID:27525480; IBA
- bru1 (bruno 1): enables, TAS PMID:10449356; NAS PMID:12414187; ISS PMID:10908586
- msi (musashi): enables, TAS PMID:15018932; IBA; ISS PMID:10908586
- B52 (B52): enables, IDA PMID:25414008; IBA
- LS2 (Large Subunit 2): enables, ISS PMID:10908586
- NiPp1 (Nuclear inhibitor of Protein phosphatase 1): enables, IDA PMID:12358598
- CG14230 (uncharacterized protein): enables, IBA; ISS PMID:10908586
- sm (smooth): enables, IBA; ISS PMID:10908586
- Spt5 (Spt5): enables, IDA PMID:28213523; IBA
- nonA (no on or off transient A): enables, TAS PMID:11092827; ISS PMID:10908586
- CG12288 (uncharacterized protein): enables, ISS PMID:10908586
- CG3335 (uncharacterized protein): enables, ISS PMID:10908586
- Rm62 (Rm62): enables, IBA; ISS PMID:10908586
- shep (alan shepard): enables, ISS PMID:10908586
- Srp54 (Splicing regulatory protein 54): enables, IDA PMID:25414008
- Rbp4 (RNA-binding protein 4): enables, ISS; IBA
- CG3594 (uncharacterized protein): enables, ISS PMID:10908586
- La (La autoantigen-like): enables, NAS PMID:11095759; IBA
- CG6937 (uncharacterized protein): enables, ISS PMID:10908586
- CG4119 (uncharacterized protein): enables, IBA; ISS PMID:10908586
- CG3808 (uncharacterized protein): enables, ISS PMID:10908586
- Rsf1 (Repressor splicing factor 1): enables, IDA PMID:25414008; IBA; ISS PMID:10908586
- CG14628 (uncharacterized protein): enables, ISS PMID:10908586
- eIF3b (eukaryotic translation initiation factor 3 subunit b): enables, ISS PMID:10908586
- bol (boule): enables, ISS PMID:10908586
- orb (oo18 RNA-binding protein): enables, TAS PMID:11700288; IDA (has input CycB) PMID:16198293; ISS PMID:10908586
- CG9346 (uncharacterized protein): enables, ISS PMID:10908586
- Isha (Insulator su(Hw) mRNA adaptor): enables, IDA (has input mod(mdg4)) PMID:35708663; ISS PMID:10908586
- CG1316 (uncharacterized protein): enables, ISS PMID:10908586
- CG5808 (uncharacterized protein): enables, ISS PMID:10908586
- CG14718 (uncharacterized protein): enables, ISS PMID:10908586
- lark (lark): enables, IBA; ISS PMID:10908586
- Syp (Syncrip): enables, IDA PMID:23213441; IBA
- Pur-alpha (Purine-rich binding protein-alpha): enables, IDA PMID:22614836
- eIF3g2 (eukaryotic translation initiation factor 3 subunit g2): enables, ISS PMID:10908586
- Rnp4F (RNA-binding protein 4F): enables, ISS PMID:10908586
- CstF64 (Cleavage stimulation factor 64 kD subunit): enables, IBA; ISS PMID:10908586
- RnpS1 (RNA-binding protein S1): enables, ISS PMID:10908586
- Hrb98DE (Heterogeneous nuclear ribonucleoprotein at 98DE): enables, ISS PMID:10908586
- caz (cabeza): enables, ISS PMID:10908586
- eIF4H2 (eukaryotic translation initiation factor 4H2): enables, ISS PMID:10908586
- Cpsf6 (Cleavage and polyadenylation specific factor 6): enables, IDA PMID:29606597; IBA; ISS PMID:10908586
- mei-P26 (meiotic P26): enables, IDA PMID:22438571
- CG14414 (uncharacterized protein): enables, ISS PMID:10908586
- barc (barricade): enables, ISS PMID:10908586
- Rb97D (Ribonuclear protein at 97D): enables, ISS PMID:10908586
- Sf3b6 (Splicing factor 3b subunit 6): enables, ISS PMID:10908586
- smg (smaug): enables, TAS PMID:12942139; IBA
- Rbp1 (RNA-binding protein 1): enables, IDA PMID:25414008; IBA; ISS PMID:10908586
- fus (fusilli): enables, IDA PMID:19285943; IBA; ISS PMID:10908586
- CG11454 (uncharacterized protein): enables, ISS PMID:10908586
- ytr (yantar): enables, NAS PMID:14602069
- CG4887 (uncharacterized protein): enables, ISS PMID:10908586
- tsu (tsunagi): enables, IEA; IBA; ISS PMID:10908586; ISS PMID:11691839
- AGO1 (Argonaute-1): enables, IDA PMID:22438571
- cyp33 (cyclophilin-33): enables, ISS PMID:10908586
- clu (clueless): enables, IDA PMID:26834020; IBA
- CG6961 (uncharacterized protein): enables, IBA; ISS PMID:10908586
- Rbp1-like (Rbp1-like): enables, IDA PMID:25414008; IBA
- CG4806 (uncharacterized protein): enables, ISS PMID:10908586
- otu (ovarian tumor): enables, IDA PMID:30879902
- NAT1 (NAT1): enables, ISS; IBA
- eIF3g1 (eukaryotic translation initiation factor 3 subunit g1): enables, ISS PMID:10908586
- swa (swallow): enables, TAS PMID:12446149; ISS PMID:10908586
- SC35 (SR family splicing factor SC35): enables, IDA PMID:25414008; IBA; ISS PMID:10908586
- TBPH (TAR DNA-binding protein-43 homolog): enables, ISS PMID:10908586
- yps (ypsilon schachtel): enables, TAS PMID:11700288
- osk (oskar): enables, IDA (has input nanos; has input pgc; has input gcl) PMID:26190108
- Hrb27C (Heterogeneous nuclear ribonucleoprotein at 27C): enables, ISS PMID:10908586
- CG2931 (uncharacterized protein): enables, IEA; ISS PMID:10908586
- Spx (Spliceosomal protein on the X): enables, ISS PMID:10908586
- CG4612 (uncharacterized protein): enables, ISS PMID:10908586
- SF2 (Splicing factor 2): enables, IDA PMID:25414008; IBA; ISS PMID:10908586
- Cbp20 (cap binding protein 20): enables, ISS PMID:10908586
- lin-28 (lin-28): enables, IDA (has input InR) PMID:26487778; IBA
- Sxl (Sex lethal): enables, IDA PMID:1690860; IDA PMID:2503251; IDA (has input Sxl) PMID:30590805
- Ref1 (RNA and export factor binding protein 1): enables, IBA; ISS PMID:10908586
- elav (embryonic lethal abnormal vision): enables, NAS PMID:9642172; ISS PMID:10908586
- how (held out wings): enables, IDA PMID:17166919; IDA PMID:9804767; IBA
- CG11726 (uncharacterized protein): enables, ISS PMID:10908586
- eIF4H1 (eukaryotic translation initiation factor 4H1): enables, ISS PMID:10908586
- Nelf-E (Negative elongation factor E): enables, ISS PMID:10908586
- HnRNP-K (Heterogeneous nuclear ribonucleoprotein K): enables, TAS PMID:15170860; IBA
- egl (egalitarian): enables, IDA PMID:19515976; IDA PMID:27017624; IBA
- Hrb87F (Heterogeneous nuclear ribonucleoprotein at 87F): enables, ISS PMID:10908586
- srl (spargel): enables, ISS PMID:10908586
- Imp (IGF-II mRNA-binding protein): enables, IDA (has input upd1; part of positive regulation of receptor signaling pathway via JAK-STAT) PMID:22660319; IDA (has input upd1; part of positive regulation of receptor signaling pathway via JAK-STAT) PMID:30713156; IDA (has input Delta; part of positive regulation of Notch signaling pathway) PMID:38391176
- Fmr1 (Fragile X messenger ribonucleoprotein 1): enables, IDA (has input CycB; part of negative regulation of translation; has input Z600; part of positive regulation of translation) PMID:21068064; IDA PMID:30115809; IEA
- CG14506 (uncharacterized protein): enables, ISS PMID:10908586
- Arc1 (Activity-regulated cytoskeleton associated protein 1): enables, IDA PMID:29328915
- U2af50 (U2 small nuclear riboprotein auxiliary factor 50): enables, ISS PMID:10908586
- aub (aubergine): enables, EXP (has input bam; part of positive regulation of cytoplasmic translational initiation) PMID:28441530
- Caper (caper): enables, ISS PMID:10908586
- U2af38 (U2 small nuclear riboprotein auxiliary factor 38): enables, ISS PMID:10908586
- rump (rumpelstiltskin): enables, IDA PMID:15781475; IBA; ISS PMID:10908586
- hang (hangover): enables, IDA (has input dnc) PMID:28076795
- x16 (x16 splicing factor): enables, IDA PMID:25414008; IBA
- Ref2 (RNA and export factor binding protein 2): enables, IBA; ISS PMID:10908586
- CG34334 (uncharacterized protein): enables, ISS PMID:10908586
- Rbp9 (RNA-binding protein 9): enables, NAS PMID:9642172; ISS PMID:10908586
- Saf-B (Scaffold attachment factor B): enables, ISS PMID:10908586
- CG7903 (uncharacterized protein): enables, ISS PMID:10908586
- Rox8 (Rox8): enables, ISS PMID:10908586
- Pof (Painting of fourth): enables, IBA; ISS PMID:10908586
- vig (vasa intronic gene): enables, ISM PMID:12368260

Genes annotated directly: enables, IBA (75):
4E-T, abs, Achl, Arp8, Atx2, bel, bru3, Cbp80, CG10077, CG10333, CG10384, CG14443, CG18259, CG2021, CG31156, CG3927, CG4021, CG42360, CG4554, CG7483, CG7878, CG7907, CNBP, cup, Dbp80,
DCP1, Dp1, eIF2beta, eIF4G1, eIF4G2, Gem3, Hel25E, LSm1, maca, mahe, me31B, Mettl14, mod, mRpL1, mRpL12, mRpL13, mRpS7, mub, nanos, nito, nsr, peng, ps, qkr54B, qkr58E-1,
qkr58E-2, qkr58E-3, Rbfox1, Rbp6, Regnase-1, rin, roq, RpL13A, RpL24, RpL35, RpS26, RpS5a, RpS5b, Secp43, SF1, SLIRP2, spen, su(f), tho2, tra2, tral, tut, Upf3, vas, Ythdf

Genes annotated directly: enables, IEA (4):
Tis11, btz, snRNP-U1-C, Cpsf5

Genes annotated directly: enables, IEA; IBA (6):
Slbp, Sf3b1, Edc3, CG3198, Pcf11, CG7564

Shown not to apply (1):
- BicD (Bicaudal D): enables, NAS PMID:12446149

Complexes and other annotated entities (2):
- NXF1-NXT1 mRNA nuclear export factor complex: enables, IDA PMID:11780633
- TREX transcription-export complex: enables, NAS PMID:27036967
